Cell type: Megakaryocyte, Embryo
Species: Mus musculus
Database: CellMarker 2.0
Cell Ontology: CL:0000556
Papers: The single-cell transcriptional landscape of mammalian organogenesis. Nature 2019 (PMID 30787437)
Tissue: Embryo
Condition: normal

Marker genes (5):
- Cd226 (CD226 antigen): experiment (PMID 30787437)
- Itga2b (integrin alpha 2b): experiment (PMID 30787437)
- Itgb3 (integrin beta 3): experiment (PMID 30787437)
- Pf4 (platelet factor 4): experiment (PMID 30787437)
- Ppbp (pro-platelet basic protein): experiment (PMID 30787437)
